DisGeNET Gene-Disease Associations
Organism: Homo sapiens
Source: Harmonizome
Gene-disease associations sourced from curated repositories, GWAS catalogues, animal models and the scientific literature

## Recurrent Non-Hodgkin Lymphoma
Genes: BCL2, CSF3, THPO, TPO

## Deficiency Of Uroporphyrinogen Iii Synthase
Genes: GATA1, HMBS, UROS

## Chronic Alcoholic Liver Disease
Genes: ACTB, CAT, CYP2E1, POTEF

## Autoimmune Thyroid Disorder
Genes: FMR1, HLA-DQA1, TPO

## Non-Toxic Nodular Goiter
Genes: CD28, CD80, CD86, CTLA4, TGFB1

## Gaze Palsy
Genes: ATP13A2, DCC, HOXA1, MAPT, ROBO3, SNCA

## Adult Brain Glioblastoma
Genes: ACP1, CLEC5A, EGFR, MCL1

## Bilateral Cerebral Palsy
Genes: MARCKS, PYCARD, RIN2, TYMS

## Adult Syndrome
An autosomal dominant disease that is characterized by light pigmentation with excessive freckling, sparse hair involving the scalp and axilla, lacrimal duct stenosis or atresia, onychodysplasia, hypodontia or early loss of permanent teeth, athelia or hypoplastic nipples, and breast hypoplasia, has_material_basis_in a mutation in TP63. (Human Disease Ontology, DOID_0050601)
Genes: CKAP4, DHRS3, RPE65, TP63, UVRAG

## Heavy Metal Poisoning, Nervous System
Genes: IL16

## Congenital Non-Progressive Ataxia
Genes: ITPR1

## Central Nervous System Neoplasms, Primary
Genes: BAP1, INSM1, PLAU, TP53

## Other Reduction Deformities Of Brain
Genes: TUBB2B, ZIC1

## Adult Xanthogranuloma
Genes: CD1A, CD68, S100A1, S100B

## Lower Gastrointestinal Perforation
Genes: BTBD8

## Resectable Renal Cell Carcinoma
Genes: CD274, KDR, VEGFA

## Cervical Dystonia, Primary
Genes: CIZ1

## Giant Cell Lesion Of Small Bones
Genes: USP6

## Tyrosine Transaminase Deficiency Disease
Genes: FAH, HPD, NLRP1, TAT, TP63, XK

## Abnormality Of Canine
Genes: APC, CHSY1, FGF3

## Adult Acute Leukemia In Remission
Genes: SCT

## Benign Neoplasm Of Lung
Genes: BMP2, BMP4, KRT7, NKX2-1

## Ciliary Body Coloboma
Genes: BCOR, NAA10

## Cutaneous Follicular Lymphoma
Genes: AICDA, BCL2, BCL6, MNDA, STMN1

## Severe Pediatric Obstructive Sleep Apnea
Genes: CXCL8

## Other Specified Schistosomiasis
Genes: BUD31

## Non-Proliferative Retinopathy
Genes: CXCL12, IGF1, SERPINE1

## Intermediate Risk Gastrointestinal Stromal Tumor
Genes: KIT

## Cytomegaloviral Colitis
Genes: AREG, EGF, SMAD7, SMUG1, TNF

## Arakawa Syndrome 2
Genes: MTHFR, MTR

